Organism: Caenorhabditis elegans
Source: WormEnrichr library Coexpression Predicted GO Biological Process 2018
Set type: genes predicted for the term from their co-expression with genes already linked to it

Genes (200):
aat-5, abts-3, acr-19, acy-2, aex-3, aex-6, amt-2, amt-3, avr-14, B0198.3, bug-1, cab-1, cal-4, camt-1, cat-1, ccb-1, cccp-1, cdk-14, cdka-1, ceh-14, ceh-24, cfi-1, cha-1, che-12, che-3,
cho-1, cka-2, ckk-1, ckr-2, clip-1, cmk-1, cpna-4, cpna-5, cwp-5, daf-37, daf-5, dgk-1, dkf-2, dop-1, dop-2, dop-3, dop-5, dop-6, dyc-1, dyn-1, eat-4, egl-10, egl-19, egl-2, egl-21,
egl-47, egl-8, F10E7.9, F21D12.3, F54C9.7, flp-1, flp-7, flp-9, frm-3, gar-1, gar-2, gbb-1, gbb-2, gcy-15, gcy-8, glc-3, glr-3, glr-5, gnrr-4, gpa-14, gpa-3, gpa-7, gpcp-1, grk-2, hda-4,
hif-1, ida-1, irk-1, jnk-1, jph-1, K09E9.4, kcc-2, kcnl-2, kin-1, kin-2, klu-1, klu-2, kvs-1, lad-2, lgc-30, lgc-38, lgc-39, lgc-41, lgc-46, lgc-50, lgc-56, lgc-57, lgc-58, lin-14, lin-2,
lite-1, lron-14, M03C11.1, madd-4, mapk-15, marc-5, mca-3, mec-1, mec-18, mec-4, mgl-2, mgl-3, nca-2, ncx-4, nhr-6, nlg-1, nlp-1, nlp-14, npr-16, npr-18, npr-27, npr-28, npr-3, odr-3, olrn-1,
pag-3, pde-1, pde-3, pde-4, pdfr-1, plc-1, plx-2, ptl-1, ptp-3, qui-1, rab-3, rab-37, rbf-1, rga-6, rimb-1, sad-1, sbt-1, scd-2, ser-2, ser-7, slo-1, slo-2, sma-9, sng-1, snn-1,
snt-3, snt-4, snt-7, sol-1, sta-1, sulp-1, syd-1, syg-1, tag-180, tax-6, tbc-16, tbc-8, tmc-1, tom-1, tpa-1, trk-1, trp-1, trp-2, twk-17, twk-29, twk-39, twk-43, tyra-3, ubc-17, ubc-21,
unc-10, unc-103, unc-104, unc-13, unc-14, unc-16, unc-17, unc-18, unc-2, unc-25, unc-31, unc-36, unc-41, unc-43, unc-49, unc-53, unc-58, unc-64, unc-7, unc-73, unc-77, unc-79, unc-80, unc-9, zfh-2

Gene list: associative learning (GO:0008306)
